# sperm end piece

Organism: Mus musculus
Source: Gene Ontology annotations
Aspect: cellular component
Evidence codes: IDA direct assay; IEA electronic annotation; ISO sequence orthology

The short tip of the sperm flagellum, adjacent to the sperm principal piece and furthest from the sperm head, which contains only the axoneme surrounded by the plasma membrane.

Genes annotated directly (1):
- Cabyr (calcium binding tyrosine phosphorylation regulated): located in, IDA PMID:17855365

Genes annotated directly: located in, IEA; ISO (20):
Tekt3, Mns1, Cfap45, Tubb4a, Tubb2a, Psma6, Unc119b, Drc4, Akap4, Fsip2, Cfap251, Dnajb13, Pacrg, Spaca9, Ccdc34, Tubb5, Tubb3, Dnah9, Dnali1, Tubb1

Genes annotated directly: located in, ISO (61):
Rp2, Catspere1, Diablo, Mars1, Kif5b, Spag6l, Catspere2, Ppp1ca, Tubb2b, Dnah17, Slc8a3, Lrpprc, Dcdc2c, Cep350, Alms1, Dnah2, Nubp1, Atp6v0a2, Aaas, Spag8, Bad, Arl13b, Mdm2, Map2k2, Atp5pf,
Vars1, Cbl, Huwe1, Sugt1, Cdk20, Egfr, Wdr11, Ift88, Vps37a, Rbm5, Mak, Ropn1l, Tekt4, Saxo1, Srpk2, Lnpk, Ccdc66, Akt1, Braf, Ldhc, Glg1, Ndufb11, Ddb1, Wbp11, Ift43,
Hprt1, Ttll6, Rab11fip5, Prkcz, Atp5f1a, Flad1, Spag6, Csnk1d, Ndrg1, Nsf, Kif11

Identifier: GO:0097229
Parent terms: is a cellular anatomical structure; part of sperm flagellum
